Transcription factor: ZBTB6 (zinc finger and BTB domain containing 6) (part 2 of 2)
Species: Homo sapiens
Database: TFLink, small- and large-scale evidence

Targets, continued:
MYH9, MYL11, MYL12A, MYL12B, MYL6, MYL6B, MYO15B, MYO18A, MYO1B, MYO1C, MYO1D, MYO3A, MYO5A, MYO5C, MYO9B, MYOF, MYPOP, MYRF, MZF1, MZT1, NAA15, NAA25, NAA38, NAA60, NACA,
NACAD, NACC1, NACC2, NAE1, NAGLU, NANOS1, NANOS3, NANS, NAP1L1, NARS2, NAXE, NBL1, NBPF1, NBPF15, NBPF9, NCAM1, NCAPD3, NCAPH, NCBP1, NCDN, NCEH1, NCK1, NCKIPSD, NCOA2, NCOR1,
NCOR2, NCS1, NCSTN, NDC1, NDE1, NDEL1, NDRG2, NDRG3, NDST3, NDST4, NDUFA11, NDUFA2, NDUFA3, NDUFAF2, NDUFAF5, NDUFB2, NDUFC1, NDUFS2, NDUFS3, NDUFS5, NDUFS6, NDUFS7, NDUFV1, NDUFV2, NEBL,
NECAB1, NECAB3, NECAP2, NECTIN1, NECTIN2, NEDD8, NEDD8-MDP1, NEDD9, NEFM, NEIL1, NEK1, NEK11, NEK4, NEK7, NEK8, NELFB, NELFE, NELL2, NEMP1, NEO1, NETO2, NEU1, NEURL1, NEURL4, NEUROD2,
NF1, NFATC2, NFATC4, NFE2L2, NFIA, NFIB, NFIC, NFKB1, NFKB2, NFKBIB, NFKBIL1, NFS1, NFYA, NGFR, NGLY1, NGRN, NHERF1, NHSL1, NIF3L1, NIP7, NIPA1, NIPAL1, NIPAL3, NKAP, NKIRAS1,
NKIRAS2, NKX2-1, NLGN1, NLRC5, NLRP1, NME4, NME7, NMRK1, NMT1, NOC2L, NOC4L, NOD2, NOG, NOL11, NOL12, NOL3, NOL4, NOL4L, NOL6, NOL7, NONO, NOP16, NOP58, NOPCHAP1, NOSIP,
NOVA1, NOX5, NOXO1, NPAS3, NPC1, NPDC1, NPHS1, NPLOC4, NPM1, NPR3, NPRL3, NPTX1, NPTXR, NQO2, NR1H2, NR1H3, NR2F2, NR2F6, NR3C1, NR3C2, NR5A1, NR6A1, NRBF2, NRBP2, NRDC,
NRDE2, NREP, NRG2, NRIP3, NRP1, NRP2, NRSN2, NSD2, NSMCE1, NSMCE4A, NSMF, NSUN4, NT5C, NT5DC2, NTAN1, NTHL1, NTMT1, NTRK2, NTSR1, NUB1, NUCB2, NUCKS1, NUDCD3, NUDT18, NUDT4,
NUDT4B, NUDT9, NUF2, NUFIP1, NUGGC, NUP188, NUP210L, NUP214, NUP37, NUP42, NUP85, NUSAP1, NUTF2, NXPH3, NXT1, NYAP1, OARD1, OAT, OCEL1, OCLN, ODR4, OGA, OGFRL1, OGG1, OIP5,
OLA1, OLIG2, ONECUT2, OPA1, OPHN1, OPN4, OR10H5, ORAI1, ORMDL2, OSBPL10, OSBPL1A, OSBPL6, OSBPL7, OSCAR, OSGIN2, OSR1, OSTC, OSTF1, OSTM1, OTOG, OTUB1, OTUD6B, OTUD7B, OTULIN, OTX1,
OVCA2, OXA1L, OXSM, P2RY1, P3H2, P3H3, P3H4, P4HA2, PA2G4, PAAT, PABPC1, PABPC4, PABPN1, PACS1, PACSIN2, PACSIN3, PAFAH1B1, PAFAH1B2, PAFAH1B3, PAICS, PAK1, PAK5, PAK6, PALLD, PALM,
PALM2AKAP2, PALM3, PALMD, PAM, PAM16, PAMR1, PANK2, PAPOLA, PAPOLG, PAQR3, PAQR4, PAQR8, PARD3, PARD3B, PARD6A, PARK7, PARN, PARP1, PARP12, PARP2, PARP3, PARPBP, PASK, PATZ1, PAX2,
PAX3, PAX6, PAX9, PAXBP1, PAXIP1, PBDC1, PBK, PBLD, PBX1, PBXIP1, PCBP2, PCCA, PCDH1, PCDH19, PCDH7, PCDHGB5, PCDHGC3, PCED1A, PCGF2, PCGF3, PCK2, PCLAF, PCM1, PCMTD1, PCNA,
PCNT, PCNX2, PCNX3, PCOLCE, PCTP, PDAP1, PDCD10, PDCD2L, PDCD5, PDCD6, PDE11A, PDE1B, PDE2A, PDE4A, PDE4D, PDE6B, PDE6D, PDE7A, PDE8A, PDF, PDGFRB, PDIA4, PDK1, PDK4, PDPK1,
PDX1, PDXDC1, PDXK, PDZD2, PDZD7, PDZD8, PDZRN3, PEAK1, PEDS1, PEDS1-UBE2V1, PEG10, PELI3, PEMT, PER1, PET117, PEX10, PEX11A, PEX11B, PEX11G, PEX12, PEX13, PEX14, PEX16, PEX3, PEX39,
PEX6, PFAS, PFDN1, PFDN5, PFKFB2, PFKM, PFKP, PGAP1, PGAP4, PGF, PGRMC2, PGS1, PHACTR2, PHACTR3, PHACTR4, PHAF1, PHF21A, PHF3, PHF6, PHF7, PHF8, PHGDH, PHIP, PHKG2, PHLDA1,
PHLDA3, PHLDB1, PHOSPHO1, PHTF2, PHYHD1, PIDD1, PIEZO2, PIGB, PIGBOS1, PIGG, PIGL, PIGO, PIGQ, PIK3C2A, PIK3IP1, PIK3R1, PIK3R2, PIK3R3, PIK3R4, PIN4, PIP4K2C, PIP5K1B, PISD, PITHD1, PITPNC1,
PITPNM1, PITPNM2, PITPNM3, PITX1, PITX2, PJA2, PJVK, PKD2, PKD2L2, PKM, PKMYT1, PKN1, PKN2, PKN3, PKP3, PLA2G4A, PLA2G4B, PLA2G4C, PLA2G7, PLAAT1, PLAT, PLAUR, PLCB1, PLCB2, PLCB4,
PLCD1, PLCD3, PLCH1, PLCL1, PLCL2, PLD2, PLD3, PLEC, PLEKHA1, PLEKHA6, PLEKHB2, PLEKHF1, PLEKHG2, PLEKHG3, PLEKHG4, PLEKHG4B, PLEKHG5, PLEKHH1, PLEKHH2, PLEKHH3, PLEKHO1, PLIN5, PLK1, PLK4, PLK5,
PLLP, PLOD2, PLPBP, PLPP3, PLPP4, PLPPR1, PLSCR1, PLSCR3, PLXDC1, PLXNA2, PLXNA4, PLXNB3, PLXNC1, PMEL, PML, PMP22, PNCK, PNKP, PNP, PNPLA1, PNRC1, POC5, PODNL1, PODXL, POGLUT2,
POLA1, POLB, POLD3, POLE, POLE2, POLG, POLH, POLR1C, POLR1F, POLR1H, POLR2B, POLR2H, POLR3B, POLR3C, POLR3E, POLR3G, POLR3GL, POLR3K, PON1, POP4, POR, POU2F2, POU2F3, POU3F2, POU6F1,
PPAN, PPARGC1B, PPAT, PPCDC, PPFIA3, PPFIA4, PPIC, PPIE, PPIL3, PPIP5K2, PPM1D, PPM1F, PPM1H, PPM1J, PPM1L, PPOX, PPP1CA, PPP1R12A, PPP1R12B, PPP1R12C, PPP1R14A, PPP1R16B, PPP1R18, PPP1R1A, PPP1R2,
PPP1R37, PPP1R3E, PPP1R7, PPP1R9B, PPP2R1A, PPP2R1B, PPP2R3A, PPP2R3B, PPP2R3C, PPP2R5D, PPP2R5E, PPP3CC, PPP4C, PPP4R3A, PPP6R1, PPP6R2, PPP6R3, PQBP1, PRC1, PRDM12, PRDM2, PRDX1, PRELID2, PRELID3A, PREPL,
PRH1, PRICKLE1, PRICKLE2, PRIM1, PRIMA1, PRKAA1, PRKAB1, PRKAG2, PRKCA, PRKCD, PRKCG, PRKCH, PRKCI, PRKD2, PRKD3, PRKDC, PRKG1, PRKG2, PRKRA, PRMT6, PROCA1, PRORP, PROSER3, PROX1, PRPF19,
PRPF31, PRPF8, PRPH, PRPSAP1, PRPSAP2, PRR11, PRR15, PRR3, PRR4, PRRG2, PRSS23, PRSS27, PRSS36, PRTFDC1, PRXL2B, PRXL2C, PSCA, PSD, PSEN1, PSG4, PSMA5, PSMA6, PSMB1, PSMB10, PSMB6,
PSMC2, PSMC3IP, PSMC5, PSMC6, PSMD11, PSMD3, PSMD8, PSMD9, PSME4, PSMG4, PSORS1C2, PSPH, PSTK, PTBP1, PTCD1, PTCH1, PTCH2, PTEN, PTGER2, PTGES3, PTGES3L, PTGFRN, PTGIR, PTGR1, PTGR2,
PTGS1, PTK2B, PTOV1, PTPA, PTPN1, PTPN13, PTPN14, PTPN21, PTPN4, PTPN6, PTPRD, PTPRE, PTPRF, PTPRG, PTPRJ, PTPRK, PTPRU, PTRH2, PUM1, PUS1, PUS10, PUSL1, PVR, PWWP3A, PXDC1,
PXMP2, PXN, PYDC1, PYGB, PYGO1, PYGO2, PYROXD1, QRFPR, QRICH1, QTGAL, QTRT1, R3HCC1L, R3HDM4, RAB10, RAB11FIP3, RAB11FIP4, RAB21, RAB23, RAB26, RAB27A, RAB33B, RAB34, RAB39A, RAB3A, RAB3B,
RAB3C, RAB3D, RAB4B, RAB5B, RAB5IF, RAB6A, RABEP1, RABEP2, RABGAP1L, RABGGTB, RABIF, RAD1, RAD18, RAD51B, RAD52, RAD54B, RAD54L, RAD9A, RAD9B, RAI1, RAI14, RALGAPA1, RALGAPA2, RALGDS, RALYL,
RANBP1, RANBP17, RANBP2, RANBP6, RANBP9, RANGAP1, RANGRF, RAP1A, RAP1B, RAP2C, RAPH1, RARS1, RASA3, RASAL2, RASEF, RASGEF1A, RASGEF1B, RASGRP2, RASGRP3, RASGRP4, RASIP1, RASL11A, RASSF5, RASSF6, RAVER1,
RBAK, RBAK-RBAKDN, RBBP7, RBBP8, RBBP9, RBCK1, RBFOX2, RBIS, RBM15B, RBM24, RBM28, RBM33, RBM34, RBM39, RBM42, RBPJ, RBPMS, RBSN, RC3H2, RCAN1, RCAN2, RCAN3, RCL1, RCN1, RCOR3,
RDH11, RDX, RECK, RECQL4, RELA, RELL1, REPIN1, REPS1, RER1, RERE, RESF1, RET, RETREG3, RETSAT, REX1BD, REXO4, REXO5, RFC3, RFK, RFTN1, RFWD3, RGL2, RGL3, RGMA, RGMB,
RGS10, RGS14, RGS3, RGS4, RGS5, RGS6, RGS7, RHBDF1, RHBDL3, RHCE, RHOBTB2, RHOBTB3, RHOC, RHOF, RIC8B, RILP, RILPL2, RIMS2, RIN1, RIN3, RING1, RIPOR1, RIPOR2, RIPPLY2, RITA1,
RMC1, RMDN1, RMI1, RMP64, RNASE11, RNASE4, RNASEK, RNASEK-C17orf49, RNASET2, RND2, RND3, RNF11, RNF111, RNF115, RNF123, RNF125, RNF128, RNF13, RNF139, RNF144B, RNF168, RNF170, RNF181, RNF183, RNF20,
RNF207, RNF217, RNF227, RNF41, RNF43, RNF44, RNF8, RNFT1, RNMT, RNPEP, RNPEPL1, RO60, ROCK1, ROMO1, ROPN1L, ROR1, RPA1, RPA2, RPAP1, RPAP2, RPIA, RPL12, RPL13, RPL15, RPL22,
RPL23A, RPL24, RPL27, RPL27A, RPL30, RPL36, RPL37, RPL38, RPL5, RPL7A, RPLP0, RPN2, RPP30, RPRD1B, RPRD2, RPRML, RPS12, RPS15, RPS17, RPS19, RPS20, RPS6KA2, RPS6KA4, RPS6KA5, RPS6KC1,
RPS6KL1, RPS7, RPUSD1, RRAS, RREB1, RRM1, RRM2B, RRN3, RRP36, RRP9, RRS1, RSL1D1, RSRC1, RSRP1, RSU1, RTBDN, RTEL1, RTEL1-TNFRSF6B, RTF1, RTKN2, RTL5, RTN4, RTN4R, RTTN, RUFY1,
RUNDC1, RUNDC3A, RUNX1, RUNX1T1, RUNX2, RUNX3, RUSC1, RUSC2, RUVBL1, RUVBL2, RXFP4, RXRB, RYR1, S100A1, S100A10, S100A11, S100A13, S100PBP, S1PR2, S1PR5, SAC3D1, SACK1G, SAFB, SAFB2, SALL1,
SAMD11, SAMD12, SAMD4A, SAMD5, SAMD8, SAMTOR, SAP130, SAP30, SARNP, SARS2, SART3, SASH1, SAT1, SAT2, SATB2, SAV1, SAXO5, SBF1, SBK1, SBK2, SBNO2, SCAF11, SCAI, SCAMP1, SCAMP2,
SCAMP4, SCAND1, SCAND3, SCARB2, SCD, SCFD2, SCG3, SCHIP1, SCIN, SCLT1, SCN1B, SCN4B, SCNM1, SCNN1A, SCO2, SCP2, SCRN2, SCYL2, SDC3, SDCCAG8, SDF2L1, SDF4, SDHAF3, SDHAF4, SDHC,
SEC11C, SEC13, SEC14L1, SEC22B, SEC23B, SEC24C, SEC31B, SEC61B, SEC62, SECISBP2L, SEL1L, SEL1L2, SELENOH, SELENOI, SELENON, SELENOV, SEMA3C, SEMA3D, SEMA5B, SEMA6A, SEMA6D, SENP1, SENP6, SEPHS1, SEPTIN1,
SEPTIN11, SEPTIN3, SEPTIN7, SEPTIN9, SERF2, SERGEF, SERINC4, SERINC5, SERPINB6, SERPINE2, SERPINI1, SERTAD2, SERTAD3, SERTAD4, SERTM1, SESN1, SESN3, SET, SETX, SEZ6L2, SF3A2, SF3A3, SF3B1, SF3B4, SF3B5,
SF3B6, SFSWAP, SFT2D2, SFTPC, SFXN2, SFXN5, SGCA, SGCE, SGK1, SGMS1, SGMS2, SGPL1, SGPP2, SGSM1, SGTA, SH2B1, SH2D4A, SH2D7, SH3BP4, SH3D19, SH3GL1, SH3PXD2B, SH3RF3, SHANK2, SHBG,
SHCBP1, SHISA8, SHISAL2B, SHLD3, SHOX2, SHPK, SHPRH, SIAH1, SIAH2, SIGIRR, SIGMAR1, SIL1, SIM2, SIN3A, SIPA1L1, SIPA1L3, SIRAL2, SIRT1, SIRT2, SIRT5, SIX1, SIX2, SKA2, SKA3, SKAP2,
SKI, SKIC2, SKIDA1, SKP2, SLAIN1, SLBP, SLC10A7, SLC11A2, SLC12A9, SLC14A2, SLC16A11, SLC16A12, SLC16A2, SLC16A3, SLC16A5, SLC16A6, SLC16A9, SLC17A2, SLC17A7, SLC18B1, SLC19A2, SLC1A1, SLC1A5, SLC1A6, SLC20A2,
SLC22A23, SLC22A4, SLC24A1, SLC24A4, SLC25A1, SLC25A10, SLC25A15, SLC25A17, SLC25A23, SLC25A25, SLC25A32, SLC25A33, SLC25A35, SLC25A40, SLC25A45, SLC25A5, SLC26A5, SLC27A1, SLC27A6, SLC29A2, SLC2A1, SLC2A11, SLC2A13, SLC2A4, SLC2A4RG,
SLC2A5, SLC30A10, SLC30A2, SLC30A3, SLC30A6, SLC30A7, SLC31A1, SLC33A1, SLC33A2, SLC34A1, SLC35B1, SLC35C1, SLC35E1, SLC35E2A, SLC35E2B, SLC35E4, SLC35F2, SLC35F6, SLC38A1, SLC38A6, SLC38A9, SLC39A1, SLC39A14, SLC39A3, SLC39A4,
SLC39A7, SLC39A9, SLC3A1, SLC3A2, SLC41A1, SLC41A2, SLC41A3, SLC43A2, SLC44A1, SLC46A1, SLC49A4, SLC4A2, SLC4A3, SLC4A7, SLC50A1, SLC5A6, SLC61A1, SLC66A2, SLC68A1, SLC6A9, SLC7A2, SLC7A6, SLC7A6OS, SLC7A8, SLC9A1,
SLC9B1, SLC9D1, SLCO4A1, SLF1, SLFN11, SLFN13, SLFN5, SLFNL1, SLX9, SMAD1, SMAD3, SMAD6, SMAD7, SMAD9, SMAP1, SMAP2, SMARCC1, SMARCC2, SMARCD1, SMARCD2, SMARCD3, SMC3, SMC6, SMG6, SMG8,
SMIM1, SMIM13, SMIM19, SMIM29, SMNDC1, SMO, SMOC1, SMPD3, SMPD4, SMPDL3B, SMTNL2, SMU1, SMUG1, SMYD2, SMYD3, SMYD4, SNAI3, SNAP23, SNAP29, SNAP47, SNAPC2, SNCB, SNCG, SNF8, SNRNP25,
SNRPB2, SNRPG, SNUPN, SNX10, SNX13, SNX14, SNX17, SNX21, SNX24, SNX29, SNX3, SNX4, SOAT1, SOCS2, SOCS5, SOD2, SOHLH2, SORCS3, SORD, SORT1, SOS1, SOX12, SOX13, SOX5, SOX7,
SP4, SP9, SPACA6, SPAG1, SPAG4, SPAG8, SPAG9, SPATA6, SPATS2, SPC25, SPECC1, SPEN, SPG21, SPG7, SPHK1, SPICE1, SPIDR, SPINK4, SPINT2, SPMIP2, SPMIP4, SPNS1, SPNS2, SPOCK1, SPON1,
SPOP, SPOUT1, SPPL2B, SPPL3, SPRED2, SPRED3, SPRTN, SPRY2, SPRY4, SPRYD7, SPSB1, SPSB2, SPSB3, SPTB, SPTBN1, SPTBN4, SPTLC2, SPX, SQSTM1, SRA1, SRBD1, SRCIN1, SREBF1, SREK1, SRFBP1,
SRGAP1, SRGAP2, SRP19, SRPRB, SRR, SRRM1, SRRM2, SRRM5, SRRT, SRSF10, SRSF11, SRSF2, SRSF4, SRSF5, SRSF8, SRSF9, SSBP2, SSBP3, SSBP4, SSR3, ST13, ST3GAL1, ST3GAL2, ST3GAL6, ST6GALNAC2,
ST6GALNAC6, ST7, STAG1, STAG2, STAMBPL1, STAP2, STARD10, STARD3, STARD5, STARD6, STAT2, STAT3, STAT4, STAT5B, STAU1, STAU2, STEAP1, STEAP1B, STIL, STIM1, STING1, STIP1, STK11, STK26, STK3,
STK4, STMN1, STMN3, STMND1, STN1, STOML1, STON2, STOX2, STPG1, STRA6, STRC, STRIP2, STRN3, STUM, STX11, STX12, STX16, STX16-NPEPL1, STX1A, STX3, STX4, STX8, STXBP2, STXBP4, STXBP6,
STYX, STYXL2, SULF2, SULT1A1, SULT1C2, SULT1C4, SUMO1, SUOX, SUPT16H, SUPT5H, SURF1, SURF2, SURF6, SUSD4, SVIL, SVOP, SWI5, SWT1, SYAP1, SYBU, SYCE1L, SYCP2L, SYDE2, SYF2, SYK,
SYMPK, SYNE2, SYNGAP1, SYNGR1, SYNGR2, SYNJ1, SYP, SYPL2, SYT12, SYT16, SYT2, SYT4, SYT5, SYT9, SYTL1, SYTL3, TAB2, TAC1, TACC1, TACC2, TACC3, TACO1, TACR1, TADA2B, TAF11,
TAF12, TAF15, TAF4B, TAF5L, TAGLN, TAL1, TANGO6, TAOK2, TAP2, TARBP2, TAS2R14, TASOR2, TBC1D1, TBC1D10B, TBC1D10C, TBC1D12, TBC1D16, TBC1D2, TBC1D22A, TBC1D24, TBC1D30, TBC1D9, TBC1D9B, TBCB, TBCC,
TBCCD1, TBCD, TBCE, TBL1XR1, TBL2, TBP, TBPL1, TBX2, TBX3, TBX6, TBXA2R, TCEA2, TCEANC, TCERG1, TCF12, TCF7L1, TCHP, TCOF1, TCP1, TDG, TDH, TDP2, TDRD12, TDRKH, TEAD2,
TECPR2, TEDC1, TEFM, TELO2, TEN1, TENM3, TENM4, TERF2IP, TET1, TET3, TEX10, TFAM, TFAP2A, TFCP2L1, TFPT, TFRC, TGFA, TGFB1I1, TGFBI, TGFBR2, TGFBR3, TGM2, TGS1, THAP10, THAP12,
THAP7, THEM4, THEM6, THOC1, THOC6, THOC7, THOP1, THRB, THSD4, TIAL1, TIAM1, TIAM2, TIGAR, TIGD2, TIGD7, TIMM10B, TIMM17B, TIMM44, TIMMDC1, TIMP1, TINF2, TIPE3, TIPIN, TJP1, TJP3,
TK2, TKT, TLCD1, TLCD4, TLCD4-RWDD3, TLCD5, TLDC2, TLE3, TLK1, TLL2, TLN2, TLX1, TLX3, TM2D3, TM9SF1, TM9SF2, TM9SF4, TMA16, TMBIM4, TMC6, TMC7, TMCC1, TMCC2, TMCO1, TMCO2,
TMED2, TMED3, TMEM101, TMEM102, TMEM119, TMEM120A, TMEM128, TMEM129, TMEM131, TMEM132B, TMEM132E, TMEM134, TMEM135, TMEM144, TMEM145, TMEM147, TMEM151A, TMEM154, TMEM161B, TMEM165, TMEM167B, TMEM169, TMEM170A, TMEM175, TMEM183A,
TMEM184A, TMEM184B, TMEM185B, TMEM191B, TMEM191C, TMEM192, TMEM198, TMEM200B, TMEM205, TMEM219, TMEM222, TMEM231, TMEM242, TMEM248, TMEM253, TMEM255A, TMEM263, TMEM267, TMEM33, TMEM38B, TMEM39A, TMEM42, TMEM50B, TMEM51, TMEM60,
TMEM63A, TMEM64, TMEM65, TMEM68, TMEM69, TMEM72, TMEM78, TMEM9, TMEM94, TMEM9B, TMPRSS3, TMTC3, TMTC4, TMUB1, TMX2, TNC, TNFAIP8, TNFRSF14, TNFRSF21, TNFSF9, TNK2, TNKS, TNN, TNNC2, TNNI3,
TNNI3K, TNPO2, TNRC18, TNRC6B, TNS1, TNS2, TOB2, TOE1, TOGARAM1, TOM1L1, TOMM20, TOMM22, TOMM34, TOP1MT, TOP2A, TOP3B, TOP6BL, TOR1A, TOR1AIP1, TOR1B, TOR3A, TOR4A, TP53, TP53I13, TP53TG5,
TP73, TPBG, TPCN1, TPGS1, TPGS2, TPI1, TPK1, TPM1, TPM3, TPM4, TPMT, TPPP3, TPRA1, TPT1, TRABD, TRAF4, TRAF7, TRAJ7, TRAPPC10, TRAPPC13, TRAPPC14, TRAPPC3, TRAPPC4, TRAPPC8, TRAPPC9,
TRARG1, TRDMT1, TRIAP1, TRIB1, TRIB2, TRIB3, TRIM16, TRIM2, TRIM23, TRIM27, TRIM28, TRIM35, TRIM36, TRIM37, TRIM4, TRIM41, TRIM45, TRIM47, TRIM52, TRIM65, TRIM67, TRIM68, TRIM7, TRIO, TRIP10,
TRIP4, TRIR, TRMO, TRMT1, TRMT11, TRMT2A, TRMT5, TRMT61B, TRNP1, TRPC1, TRPM3, TRPM4, TSACC, TSC2, TSC22D1, TSC22D3, TSC22D4, TSEN15, TSEN54, TSLIG1, TSLIG3B, TSLIG3C, TSPAN10, TSPAN15, TSPAN17,
TSPAN3, TSPAN33, TSPAN4, TSPOAP1, TSR3, TSSC4, TSSK3, TSTD1, TSTD2, TSTD3P, TTC12, TTC14, TTC19, TTC21B, TTC23, TTC24, TTC28, TTC39A, TTC39C, TTC6, TTC7B, TTC8, TTC9C, TTF2, TTLL1,
TTYH2, TUB, TUBA1A, TUBA1B, TUBA1C, TUBB4A, TUBB4B, TUBG1, TUBGCP4, TUBGCP6, TUFM, TUT1, TUT7, TVP23B, TXN, TXNDC11, TXNDC12, TXNDC15, TXNDC9, TXNIP, TXNL1, TXNL4B, TXNRD2, TYMS, TYW1B,
U2AF2, UACA, UAP1L1, UBA52, UBALD1, UBAP1, UBAP2L, UBC, UBE2A, UBE2D2, UBE2D3, UBE2E3, UBE2H, UBE2J2, UBE2L6, UBE2O, UBE2Q2, UBE2V1, UBE3C, UBE4B, UBIAD1, UBOX5, UBP1, UBR5, UBR7,
UBTD1, UBTF, UBXN1, UBXN11, UBXN2A, UBXN6, UBXN8, UCHL1, UCHL5, UEVLD, UGCG, UGP2, UGT3A2, UHRF2, UIMC1, ULK3, UMPS, UNC45A, UNC5B, UNC79, UNKL, UPF3B, UPP1, UPP2, UQCC3,
UQCC6, UQCRH, URB2, URI1, UROD, USE1, USF1, USP11, USP12, USP2, USP20, USP22, USP3, USP30, USP31, USP39, USP40, USP45, USP46, USP47, USP53, USP9X, UST, UTP11, UTP14A,
UTP15, UTP25, UTP3, UTRN, VAC14, VAMP1, VAMP2, VAMP4, VAPA, VARS2, VAV1, VAV2, VAV3, VCF2, VCP, VCPKMT, VDR, VEPH1, VEZT, VGF, VGLL2, VGLL4, VILL, VIM, VIPR1,
VIRMA, VMA22, VMP1, VPS11, VPS13B, VPS16, VPS25, VPS26A, VPS26B, VPS26C, VPS28, VPS29, VPS33A, VPS35L, VPS37A, VPS37D, VPS45, VPS4B, VPS50, VPS51, VPS53, VPS72, VPS9D1, VSIR, VSNL1,
VSTM4, VTA1, VWA8, WAC, WAPL, WARS2, WBP1, WBP2NL, WBP4, WDFY3, WDPCP, WDR11, WDR13, WDR17, WDR20, WDR24, WDR26, WDR36, WDR37, WDR38, WDR41, WDR44, WDR54, WDR5B, WDR7,
WDR73, WDR74, WDR81, WDR82, WDR86, WDR87, WDR91, WFDC13, WFDC3, WFIKKN1, WHR1, WHRN, WIPF3, WIPI1, WIPI2, WIZ, WNT10B, WNT16, WNT7A, WNT8A, WNT9B, WRAP53, WSB2, WSCD2, WTAP,
WTIP, WWOX, WWTR1, XBP1, XK, XPNPEP3, XPO1, XPO5, XPO6, XPOT, XRCC3, XRCC6, XRN2, XTBD1, XXYLT1, XYLB, YAP1, YARS1, YBEY, YIF1B, YIPF3, YJU2, YOD1, YRDC, YTHDF2,
YWHAE, YWHAZ, YY1AP1, ZBED11, ZBED4, ZBED6, ZBTB11, ZBTB14, ZBTB16, ZBTB17, ZBTB21, ZBTB25, ZBTB35, ZBTB37, ZBTB4, ZBTB40, ZBTB41, ZBTB42, ZBTB6, ZC3H10, ZC3H11A, ZC3H12A, ZC3H12C, ZC3H13, ZC3H18,
ZC3H7A, ZC3H7B, ZC3HAV1, ZC4H2, ZCCHC14, ZCCHC2, ZCCHC8, ZCRB1, ZDHHC1, ZDHHC12, ZDHHC17, ZDHHC24, ZDHHC4, ZER1, ZFAND2B, ZFAND3, ZFAND4, ZFHX3, ZFHX4, ZFP1, ZFP30, ZFP36L2, ZFP69B, ZFP82, ZFP91,
ZFP91-CNTF, ZFTRAF1, ZFX, ZFYVE16, ZKSCAN2, ZKSCAN8, ZMAT3, ZMYM1, ZMYM2, ZMYM3, ZMYM5, ZMYM6, ZMYND11, ZMYND15, ZNF10, ZNF106, ZNF112, ZNF12, ZNF134, ZNF14, ZNF140, ZNF142, ZNF146, ZNF155, ZNF165,
ZNF189, ZNF19, ZNF200, ZNF205, ZNF212, ZNF213, ZNF217, ZNF219, ZNF221, ZNF223, ZNF224, ZNF225, ZNF226, ZNF227, ZNF230, ZNF232, ZNF248, ZNF253, ZNF254, ZNF256, ZNF26, ZNF263, ZNF266, ZNF268, ZNF273,
ZNF276, ZNF277, ZNF280B, ZNF280D, ZNF282, ZNF283, ZNF284, ZNF286A, ZNF292, ZNF3, ZNF30, ZNF302, ZNF324, ZNF331, ZNF34, ZNF346, ZNF350, ZNF354B, ZNF362, ZNF37A, ZNF382, ZNF383, ZNF384, ZNF385A, ZNF385C,
ZNF391, ZNF394, ZNF398, ZNF404, ZNF417, ZNF419, ZNF420, ZNF423, ZNF431, ZNF436, ZNF438, ZNF443, ZNF449, ZNF45, ZNF451, ZNF461, ZNF48, ZNF483, ZNF487, ZNF488, ZNF491, ZNF503, ZNF510, ZNF518A, ZNF527,
ZNF529, ZNF540, ZNF541, ZNF549, ZNF554, ZNF557, ZNF558, ZNF563, ZNF564, ZNF565, ZNF566, ZNF568, ZNF569, ZNF570, ZNF571, ZNF573, ZNF574, ZNF576, ZNF580, ZNF581, ZNF583, ZNF585A, ZNF585B, ZNF587, ZNF589,
ZNF593, ZNF594, ZNF596, ZNF597, ZNF607, ZNF609, ZNF625, ZNF625-ZNF20, ZNF628, ZNF629, ZNF638, ZNF641, ZNF646, ZNF649, ZNF653, ZNF668, ZNF674, ZNF675, ZNF680, ZNF682, ZNF684, ZNF687, ZNF689, ZNF691, ZNF695,
ZNF697, ZNF703, ZNF704, ZNF709, ZNF710, ZNF711, ZNF717, ZNF721, ZNF74, ZNF750, ZNF75A, ZNF75D, ZNF76, ZNF768, ZNF773, ZNF775, ZNF778, ZNF782, ZNF784, ZNF787, ZNF79, ZNF793, ZNF823, ZNF827, ZNF829,
ZNF843, ZNF846, ZNF85, ZNF862, ZNF875, ZNF879, ZNF891, ZNF91, ZNF93, ZNFX1, ZNHIT6, ZSCAN22, ZSCAN26, ZSCAN29, ZSWIM4, ZSWIM7, ZSWIM8, ZYG11A, ZYG11B
